Organism: Mus musculus
Source: miEAA, miRPathDB GO Biological process mature

microRNAs (2):
mmu-miR-1948-3p, mmu-miR-568

microRNA set: positive regulation of macrophage activation
